# positive regulation of stem cell proliferation

Organism: Canis lupus familiaris
Source: Gene Ontology annotations
Aspect: biological process
Evidence codes: IEA electronic annotation

Any process that activates or increases the frequency, rate or extent of stem cell proliferation.

Genes annotated directly: involved in, IEA (7):
GJA1 KDM1A MIR320 NR2E1 PTPRC SOX11 TERT

Further genes annotated to more specific terms (8):
A0A8I3PPJ5, CCNE1, FERMT2, KAT7, LTBP3, TGFB1, THPO, VEGFC

Identifier: GO:2000648
Parent terms: is a positive regulation of cell population proliferation; is a regulation of stem cell proliferation
Regulates: positively regulates stem cell proliferation
Child terms with annotated genes: positive regulation of hematopoietic stem cell proliferation (3); positive regulation of mesenchymal stem cell proliferation (5)
